spinal nerve
Homo sapiens, Harmonizome dataset TISSUES Text-mining Tissue Protein Expression Evidence Scores

Any of the paired nerves which leave the spinal cord of a craniate vertebrate, supply muscles of the trunk and limbs, and connect with the nerves of the sympathetic nervous system, which arise by a short motor ventral root and a short sensory dorsal root, and of which there are 31 pairs in humans classified according to the part of the spinal cord from which they arise into 8 cervical pairs, 12 thoracic pairs, 5 lumbar pairs, 5 sacral pairs, and one coccygeal pair. (BRENDA Tissue and Enzyme Source Ontology, BTO_0000870)

Set type: tissue
Association: protein-tissue associations from automated text-mining of biomedical literature
Measurement: association by text-mining

Genes (316):
FSCN1, HTRA1, NF2, CALCA, COL6A1, TRPV1, NF1, TAC1, HSF4, BDNF, OPRM1, BCS1L, SCN10A, ATF3, NGF, CST7, GDNF, MBP, TNF, GFAP, CRLF1, CHAT, EDA, PMP22, SCN8A,
USPL1, AIF1, ACHE, TRPA1, IL1B, ASIC3, MPZ, BCHE, FOS, TRPM8, GAL, GRIN2B, GAP43, SEMA3A, NPY, SCN3A, MAG, SNX15, SCN11A, NTF3, IVD, P2RX4, IPCEF1, NOTCH1, SLC1A2,
TH, SNN, PNOC, GLDN, IL6, ADRA2C, NPS, MICAL3, ENO2, RBFOX3, AVPR2, NPFF, KLK8, GRM1, ZC3H12D, ASMTL, NRG1, TAP1, DCD, ALB, CNR2, PARP16, CNR1, RPIA, PTGS2,
TACR1, BIN1, RICTOR, CANX, PPM1F, MAPK14, SYP, GRM5, CNTF, SLC6A2, RPS6KA6, NGDN, FAAH, FRS2, FTH1, RIMS3, NGFR, PGRMC1, HSPA9, SEMA3F, PDYN, CD6, CCL2, ITGAM, MRGPRX1,
PSMD13, ADO, PPARGC1B, CACNA2D1, ELOA, HOXD10, TNFRSF1B, P2RX2, NEFM, ADORA1, NRP2, ATG14, TES, ZFTRAF1, JUN, MARCHF7, C1D, CCS, DRG2, GPRC5B, NEFH, NOL3, SYN1, KCNJ11, PMP2,
ESYT1, ESPN, THBS4, CX3CR1, SLC6A4, TBX1, CRNN, SP6, CX3CL1, KPNA3, KCNJ8, DLL1, TRPV3, NFASC, EIF2AK3, LSR, PLXDC1, CD99, SETD2, CLINT1, ENPP2, CCK, FN1, PLA2G1B, IVL,
CACNA1H, MAPK6, TSPO, ALDH4A1, SIL1, CSNK1E, SST, P2RX3, CYTH2, SMN2, SMUG1, PASK, GDF2, CCR2, TXLNG, TNC, ARTN, ACCS, MLANA, ARL2, ABCC8, ALLC, BIN3, SMARCB1, ACP4,
SETD1A, LSS, TRPV2, GALR1, ADK, KPNA1, OMG, RAB3C, ANK1, GSN, EWSR1, ERBB4, IGHMBP2, GDAP1, CYBB, GRIA1, KIF5A, PCSK1N, GRM6, MTMR2, MESP2, ECEL1, CALB2, CCT4, AGAP3,
PPT2, TUBG1, EGR2, NCAN, CAV2, STK39, PLXNA2, CAPNS1, CDH7, GRIN2D, PTN, SLC38A5, PYCR1, VIP, BMP2, PTPRZ1, B3GAT1, DNAH8, SHH, JMJD6, CRCP, ERBB2, SLC22A9, SEMA3E, SLC22A11,
SLC18A3, WDFY2, CDH19, LAMA4, HRH1, HTR3A, CD2BP2, MAP2, PLA2G6, CASP3, HCN4, PTGS1, PLXNA4, HCN3, ADCYAP1, ABCA2, CD68, HCN1, BMP7, TNFRSF1A, ATL1, LPCAT3, ADRA2A, OPRL1, VCP,
REXO2, CRP, TADA1, LAMA2, TLR4, CST3, SEMA3B, NRP1, MBTPS2, RPS6KA3, CD34, KCNA2, EIF4G2, RPH3A, MAPK8, SEMA6A, SLC30A3, NCAM1, HOXC6, CA1, MAPT, TRH, LBX1, FXYD3, LAMA5,
CRYBB2, ARHGEF1, NDUFB8, TCHH, FCN3, ADGRL4, KCNA1, TTR, CCL23, EPS8, TRPV4, TAC3, EXT2, CAPN1, CHGA, MOG, TCEA1, ATXN7, LARS1, DPYSL5, TPBG, KCNA6, TNXA, TNXB, PLXNA1,
KIF3A, MAVS, NPSR1, LGI1, SORL1, GDF6, SLC1A1, CELSR3, CYS1, IL1A, ITIH4, OTP, TNFRSF21, FLI1, EMX1, MRI1
